Organism: Arabidopsis thaliana
Source: Gene Ontology annotations
Aspect: biological process
Evidence codes: IBA biological aspect of ancestor; IGI genetic interaction; IMP mutant phenotype

Genes annotated directly (15):
- RBR1 (retinoblastoma-related 1): acts upstream of or within, IMP PMID:19359496 | involved in, IMP PMID:20525851; IMP PMID:20585548
- GL3 (basic helix-loop-helix (bHLH) DNA-binding superfamily protein): acts upstream of or within, IMP PMID:11063707
- CLE19 (CLAVATA3/ESR-RELATED 19): acts upstream of or within, IMP PMID:16055633 | involved in, IBA
- TTA1 (class I heat shock protein, putative (DUF1423)): acts upstream of or within, IGI with TTA2 PMID:22378640
- DEK1 (calpain-type cysteine protease family): acts upstream of or within, IMP PMID:15647902
- CLE20 (CLAVATA3/ESR-RELATED 20): involved in, IBA
- CLE40 (CLAVATA3/ESR-RELATED 40): acts upstream of or within, IMP PMID:16055633
- MYB0 (myb domain protein 0): acts upstream of or within, IMP PMID:12244266
- NOV (Histidine kinase-, DNA gyrase B-, and HSP90-like ATPase family protein): acts upstream of or within, IMP PMID:19880797 | involved in, IBA
- DIM1A (Ribosomal RNA adenine dimethylase family protein): acts upstream of or within, IMP PMID:22829145
- SEP3 (K-box region and MADS-box transcription factor family protein): acts upstream of or within, IMP PMID:10821278
- POM1 (Chitinase family protein): acts upstream of or within, IMP PMID:9165126
- KNAT1 (homeobox knotted-like protein): acts upstream of or within, IMP PMID:7866029
- TTA2 (fibronectin type III domain protein (DUF1423)): acts upstream of or within, IGI with TTA1 PMID:22378640
- AT3G28430 (CLEC16A-like protein): acts upstream of or within, IMP PMID:8528278

Further genes annotated to more specific terms (19):
- JAG (C2H2 and C2HC zinc fingers superfamily protein)
- YAB3 (Plant-specific transcription factor YABBY family protein)
- RHL2 (Spo11/DNA topoisomerase VI, subunit A protein)
- ARF4 (auxin response factor 4)
- GL2 (HD-ZIP IV family of homeobox-leucine zipper protein with lipid-binding START domain-containing protein)
- ATS (Homeodomain-like superfamily protein)
- KAN2 (Homeodomain-like superfamily protein)
- YAB2 (Plant-specific transcription factor YABBY family protein)
- ETT (Transcriptional factor B3 family protein / auxin-responsive factor AUX/IAA-like protein)
- EMS1 (Leucine-rich repeat transmembrane protein kinase)
- EGL3 (basic helix-loop-helix (bHLH) DNA-binding superfamily protein)
- AT5G65900 (DEA(D/H)-box RNA helicase family protein)
- KAN3 (Homeodomain-like superfamily protein)
- TTG1 (Transducin/WD40 repeat-like superfamily protein)
- SCR (GRAS family transcription factor)
- TTG2 (WRKY family transcription factor family protein)
- AFO (Plant-specific transcription factor YABBY family protein)
- AT5G41920 (GRAS family transcription factor)
- KAN (Homeodomain-like superfamily protein)

GO term: cell fate specification
The cellular developmental process involved in cell fate commitment in which the cell is designated to follow a developmental path, unless they receive extrinsic cues that direct an alternative fate.
Identifier: GO:0001708
Parent terms: is a cellular developmental process; part of cell fate commitment
Child terms with annotated genes: endodermal cell fate specification (1); abaxial cell fate specification (10); anther wall tapetum cell fate specification (1); stem cell fate specification (1); bundle sheath cell fate specification (2); plant epidermal cell fate specification (7)
